Subpellicular microtubule
Homo sapiens, Enrichr library Jensen COMPARTMENTS

Set type: proteins located in a subcellular compartment
Resource: http://compartments.jensenlab.org/

Genes (18):
ACHE, DCX, DNM2, DNTT, FOLH1, GAPDH, HSPB6, IGF2R, LAMP1, NT5M, RING1, TPPP, TTL, TTN, TUBA4A, TUBGCP4, TUBGCP5, TUBGCP6
